# autosomal recessive nonsyndromic deafness 79

Organism: Danio rerio
Source: Alliance of Genome Resources disease annotations
Evidence codes: IEA electronic annotation

An autosomal recessive nonsyndromic deafness that is characterized by prelingual onset with severe to profound, stable hearing loss and has material basis in mutation in the TPRN gene on chromosome 9q34.

Associated genes (1):
- tprn (taperin): implicated via orthology, IEA based on TPRN (Hsa), Tprn (Mmu)

Identifier: DOID:0110526
Synonyms: autosomal recessive deafness 79; autosomal recessive nonsyndromic hearing loss 79; DFNB79; TPRN-related condition
Parent terms: is a autosomal recessive nonsyndromic deafness
